Organism: Homo sapiens
Source: KEA3, STRING library
Content: functional partners from STRING

Associated proteins (1739):
GABPB1, ANKLE1, GALK2, PIDD1, MRTFA, KLC3, LRRC56, ANAPC2, SEPTIN4, SNCAIP, UBE2E1, TBC1D3B, KLHDC8B, SLMAP, PYURF, TUBE1, MYH6, RBFOX3, ZFC3H1, SYNDIG1, RAB12, KIF17, TBC1D30, DDB2, CARHSP1,
CENPN, ANKRD54, SYNDIG1L, CDKN2D, RASEF, CDH11, ASPA, ARF5, WDR17, FEM1A, CHMP6, SLF1, KLC2, ASB5, WDHD1, DUSP6, UNC79, PDE4A, HAUS6, TTC8, RASGEF1A, PDLIM7, RERG, BIRC2, PERP,
PSTPIP2, APPBP2, TLR8, KLC1, PAFAH1B1, HAUS8, WDR33, AMOTL2, FDX1, BSN, UQCC5, TBC1D8, RBBP7, PPP3CC, TNS4, MATN3, SMC5, ANKRD44, EPM2A, ILKAP, MYO9A, PPM1B, CPLANE2, NXF2B, RND1,
NUP153, MRAP, ANKRD65, EML5, RAD52, AXIN1, RHOG, PPP1CB, GDF15, STK38L, NEK2, LRSAM1, TBC1D15, CPAP, SGSM3, BCL2L14, HSPA1L, STAG2, CDC25A, FEM1B, CHTF18, AARS1, CFAP44, STK10, TAB1,
MYO1B, DLK2, PMEL, HMG20B, CCNH, CXCL8, RHOV, MDM4, FAF1, PDE6B, ACTC1, DYRK3, FBXL7, CDK17, IFIT1B, PAWR, KCNE1, FOXI1, IMPA2, ANKAR, PDE4C, SFI1, APP, MYH7B, LRRIQ1,
LRIT2, MYH1, RFC3, RRAS, ARC, ANKRD37, SHPK, SQSTM1, SENP5, ODAD4, DUSP26, KPNA6, ANK2, IFIT5, SGTB, H3-3A, OPTC, NR4A2, ECT2, KPNA4, FMNL1, AKIRIN2, ARHGAP27, PTGR3, CSRP1,
ANK3, PPP3CA, RERGL, NUP62, MSH3, BRSK1, SLCO2B1, RRAD, SESN2, H3-3B, UBE2L3, DUSP8, WAPL, PAK5, PPM1L, PCBP2, LRPAP1, RPS6KA2, NPS, ASF1A, MTPN, NHLH2, TAF5L, EGFL8, KIF18A,
KIF2A, PPP1R12B, SENP3, ANKRD29, MYO18B, CTSV, C1orf226, DNAL1, ZFYVE16, SYP, POC1B, MAST1, RAB11A, RBBP4, HAS3, CTSZ, BIRC5, ARL5B, HIPK2, TBC1D3, CDC37, PPP5D1P, PTTG1, CENPI, CDCA5,
HTR3C, H2AZ1, CDC25B, ANKRD61, HSP90B1, PSMC1, CHRNA9, SGO2, RHOB, DSCC1, NELFCD, EGFR, PIAS2, AGXT, ARL10, NFIL3, TFDP1, AFG2B, SUN2, PSEN1, PDE7A, CHRNA10, KIF5A, ORC1, CNTLN,
ARHGEF2, RAD51B, ARL4D, UBE2D2, CTR9, TENT2, KIF24, FOXG1, KCND3, RIPK4, ANKRD2, RASL11B, MYH8, PDCD6IP, COL3A1, CAPRIN1, SMC3, MSN, PTP4A1, KPNA1, CLK3, BGN, DDIT4L, CCNE2, RAB25,
SPAST, STMN1, SEPTIN5, DRC3, RAB40A, NUP155, SIAH1, ZIK1, CDKN1B, PRIM1, LRRC49, TBC1D13, CLK1, FEN1, ANKRD63, IL2, NR4A3, COL1A1, SLX1B, KPNA5, POC5, ARHGAP9, USP47, FBXL4, H2AX,
ANKRD42, FHIP2A, NEDD1, FOXC2, HTR3E, SSH3, SGIP1, BACE1, NOTCH3, RAP1A, CAV1, TLR4, RAB40B, TPD52L1, FBN3, RAD51, CLUH, BMI1, CDC6, MATN2, NUP35, FANCM, SEPTIN12, FBXL17, ARHGAP29,
IQGAP1, LRRC61, TUBB6, CCNG1, TESMIN, ERCC5, KPNA7, ANKRD35, CDC25C, VCP, TPT1, CDC14A, RAB8A, GADD45A, BIRC3, PPP1CA, TUBAL3, SYVN1, GRAP, ASB4, WDR77, E2F4, TBC1D3F, FGF2, TP53TG5,
TRERF1, CPA4, WNT5A, NSF, UBE2B, TBC1D28, E2F5, UBE2U, DUSP19, POTEJ, ARPP19, TONSL, SYCP3, MYH4, TCP10L3, DDX39A, MAST2, CHRNB3, WEE1, ARF3, REM2, RBL2, C5orf22, PPM1D, TUBA1A,
RASGEF1B, CETN1, PCDHB10, LRRC9, STAG3, ANKRD23, FOS, CCNJL, RAB28, HIPK4, TFDP3, RHEBL1, ARL4A, FBN2, KIF14, FBXW5, CEP120, GRIA3, TBC1D21, AKT1, MFN2, SYCP1, CIB3, RAB8B, ANKEF1,
RAB4B, MYH13, DUSP14, ANKRD66, ARHGAP15, ANKRD30B, TP53INP1, RPS27A, HMCN2, CRK, DARS2, DUSP15, ACTA2, DBF4, KIF11, RAP1GAP, LRRC15, CCNB1IP1, CUL3, ANKS6, FBXW7, KPNA3, ANKRD20A3P, TLR10, NKPD1,
PDE11A, FOXO3, HAUS1, GABPB2, MAGI1, FEM1C, ASB14, RAB13, RNASEL, GGTLC3, CCNP, KIFC1, TOP2A, ID1, FOXO1, SND1, BRK1, RAD51C, KIF4A, LRRTM2, KATNA1, PTPN21, ANKRD27, PP2D1, KRAS,
ESCO2, PPP1R16A, DUSP29, CCDC144A, TBC1D25, RAD21L1, FBLN2, RNF10, RAD50, NMI, TUBA1C, STARD9, CIB4, CYCS, MYO5C, PEX1, UBE2K, ASB15, DNAJC21, PAK1IP1, ANKDD1B, RRM2B, WEE2, THRAP3, NFKBIZ,
RHOU, PCBP3, STAT3, PCNA, CKS2, COL2A1, BAZ1B, MOB2, IGF1, ARL17A, INKA2, PDE5A, ANKRD30BL, RASL10A, TBC1D17, NWD2, FOXD1, KLHL24, TEX47, ASB13, PAXIP1, GRIA2, LRRC1, DNAJC27, MCM6,
GRIN2A, ZC3HAV1L, BRWD1, RAD51D, PRP4K, MSH4, SNRPA1, ARL3, RDH11, NVL, DUSP4, RASL10B, UBE2E2, ANXA5, PPEF2, PQBP1, KDM6B, TNKS2, KIF20B, RFLNB, FDXR, NOTCH2, RAB39B, ARL16, CDK6,
KIF6, TMTC1, A1BG-AS1, KLC4, SEPTIN3, MCM5, NSD3, CCNI2, CEP135, COL22A1, MOB3C, NASP, DUSP18, L3MBTL2, MBTD1, NIPBL, CXCL1, MYC, KATNAL1, NAGK, RAP2A, HTR3A, KIF3A, CETN3, RAB15,
PSMD10, DRAM1, DBF4B, CDT1, PIAS3, ASB16, FBXL22, DUT, UBE2E3, TMEM250, RABGAP1, CCNT2, ITPKB, SEPTIN11, MAGI2, PMAIP1, IMPA1, DENND2A, KPNB1, CDK2, RAD18, IFT80, DUSP5, KAT2B, POLD2,
GGACT, ROMO1, FIGNL1, SKIC3, FBXL9P, MYO10, NEK10, TTC24, SLC2A6, FBXO5, PDE4B, LIG4, SENP7, MYH9, HEMGN, SPO11, CCNL1, MBP, SGK1, DIRAS2, EGR1, TUBB, BBC3, SLC22A3, CLK4,
UEVLD, HPN, HTR3D, CCDC6, TPST1, DUSP16, RAB2B, SPAG6, TTC32, PCBP1, SSH1, TUBA8, SPDL1, JUN, TLR9, IQGAP2, RABGAP1L, FANCC, CCNF, TPTE2, KDM2B, CDC16, UBE2D4, KIF1A, CENPP,
CLEC1A, GGT1, DUSP12, PDE6C, ANKHD1, ARHGEF3, SESN3, EGR2, WDR18, MYO1C, ORC4, IFI35, CENPA, PDS5B, ANKRD6, AXIN2, FBXL12, ABR, KIF19, IFT122, TNKS, RAD21, FOXP1, RAB40C, CASP9,
RALB, FOXP2, IL10, KIF5C, NGEF, KIF22, SYNGAP1, MAD1L1, HMGB1, FIGN, CHAF1A, CNN2, BRD4, HAS1, LRGUK, SMC1A, HSPA4, LYZL4, TOMM34, KIF23, RAC2, ZNF541, ETS1, GEM, TTC28,
ARL17B, XRCC3, UBE2Z, FN1, MAEL, TBC1D14, RFXANK, TBL1XR1, GLUL, RPTOR, SCYL1, KDM2A, BCL3, PARPBP, GPN2, PDE7B, PPP2R2A, G2E3, TBC1D5, KIFC3, ZNF697, PML, MAP6, PRICKLE3, CHRNA4,
RAD54B, HUS1, RAB40AL, MROH9, ARHGAP12, COL5A1, TANC2, NXF3, FBLN1, ARHGAP32, ESPN, FBXL6, WDR20, CCNA2, KIF21A, PPP4C, MCM2, BCL2L1, PKMYT1, FOXN3, SHOX2, DRC11, CDC20B, COL5A2, ANKS1A,
PCDHB14, RAB2A, BRCA2, TMEM205, MOB1A, HORMAD1, NUSAP1, MAP3K1, ESR1, H1-0, ANKRD9, CENPE, RAB42, NCAPG2, EML1, MCM10, RAP2B, SGSM1, CEP63, LSM14A, MCL1, RAB44, MYH14, CTNNB1, RALA,
CHRNB1, UACA, APAF1, RASL11A, HGFAC, SERTAD1, MYO18A, FOSB, LRRC46, CUL5, TBL2, PRKN, COL7A1, ERAS, CDK18, PPP6C, PCGF1, STK38, COL16A1, DLG2, MYH7, USP28, KIF15, TNPO2, TBC1D9B,
SCYL3, CDKN3, RCC1, MIB1, WDR90, RNF8, FBXL15, KIF26A, REV3L, RGS1, PIAS4, ARF6, ANAPC11, ZNF609, PDE4DIP, HRAS, CCNB1, GADD45G, CDC7, CKAP5, RGS2, CAT, NPY, TTC4, CDA,
ESPNL, SENP6, LMNA, CRACR2A, WDR5, BHLHE40, SASS6, ANKRD18B, MCMDC2, H2AZ2, CTTNBP2, H3-7, ADAM9, POTEF, DYRK4, TPX2, SNCA, CCND1, AURKC, FDFT1, ANKRD7, FOSL1, MMUT, RAD54L, PPP1CC,
CCNI, MATN4, NPM1, WDFY2, INCENP, RND3, UBE2G1, YARS1, KNSTRN, ANKRD20A4P, PHLDA3, UBE2J1, KIDINS220, TBC1D16, LRIG1, TAF4, RASGRP3, EME1, EHMT1, ANKRD60, TBC1D10C, DMWD, PPP2CB, NRARP, DICER1,
AUP1, ANKRD62, ANKS1B, MOB1B, TTC33, ANKFY1, KIF13A, CCNO, ZSCAN20, TUBD1, SPAG4, BIVM-ERCC5, DRC11L, CDCA7, CCND3, CLASP1, KANK1, ANKRD36C, ARMC1, GRIA1, PTPDC1, SESN1, RABGEF1, KIF12, TH,
WNT10B, ANKRD18A, PAK3, ANKMY2, APOB, PPP1R27, COL12A1, EEF1A2, PPM1K, RAD1, CDC5L, DONSON, PPP1R16B, HOMER1, ARHGAP19, SLC38A5, NPAS4, ABL2, DUSP22, FBXO43, FLRT3, RAP2C, POLA2, CREBBP, CETN2,
CREB1, ACTBL2, PAK1, TBC1D3L, PLK1, EZR, PAPSS2, TCP10L2, SLC35G1, E2F3, MOB3A, PPP2CA, JAG2, RGCC, MAP3K19, LONRF3, WNT3A, DUSP1, EML2, NXF5, FKBPL, TEP1, CDC37L1, TNS3, SHCBP1,
SYNE1, MAPT, SFRP4, FBN1, EML6, FOXI3, FANCI, CHRNB4, TNPO3, E2F7, PPP5C, SLC2A12, CDK4, CCNA1, FOXP3, CDC34, TERT, PRND, TEAD1, MTOR, PHIP, TUBB8, DLGAP5, EGF, IER5,
PPP1R12A, PAK4, PPP2R3C, MYH2, CENPU, ZNF761, TUBGCP2, PPFIA3, RASD2, WFDC2, CDCA3, VWA1, MYBL2, EDN1, CLK2, ANKRD22, H2BC26, WNT1, ORC3, SEPTIN6, ANKRD24, FTH1, LIG1, EIF3F, ANKRD55,
SMC6, ADAM17, MASTL, ARL5A, ASB11, ASF1B, DUSP2, DUSP13B, SGSM2, DNAJC6, WDR38, FOXN4, USP25, BRSK2, DNAAF1, ETV4, POTEE, CDC27, RIT1, EXO1, RASGRF1, PRPF19, KIFC2, TAF8, TOR1AIP1,
BAK1, RAC1, UBE2D1, LONRF2, RABL6, TOP3A, HASPIN, MDM2, HIPK3, ATF3, UNK, TANC1, LRRC23, PSG7, UBE2T, PPP1R12C, GAS7, DNHD1, FOXM1, PPP3CB, FOXA1, OR11A1, GCNA, PDE6A, HSPA8,
GRK6, SEPTIN2, RABL2A, FZR1, PLK5, CDKN2A, USP7, TDRD5, E2F2, PTEN, CNTRL, HORMAD2, ARHGEF28, UBE2D3, FBLN5, RND2, TAF5, ARF1, SMC2, ADAM33, HSP90AA1, IGFBP3, GAPDH, CLIP4, RAB10,
TENT5D, RB1, NUP98, ARHGAP11B, RPA1, EHMT2, PIAS1, WDFY1, CDK1, KPNA2, FBXL16, SRSF2, TPBG, TNFAIP3, KLK6, TMT1B, TNF, PPP1R7, NDC80, RHOBTB1, FOXQ1, SKA1, TTK, HIPK1, ANKRD49,
GMNN, POTEI, DYRK1A, MAP3K3, TRA2A, ASZ1, SEPTIN8, CASKIN1, AIF1, VCL, PINX1, NFKB2, TLR2, HAS2, PVR, TNS1, CHEK2, CDKN2C, ARL5C, KIF4B, ATM, TBC1D2B, SUGT1, PDS5A, TRIM23,
TROAP, LTBP2, TBC1D10B, ESRRG, PPP2R2D, ASB18, DLG4, SNCB, CEP152, AKR1B1, TBC1D3D, CAMK4, YAP1, NXF1, TNS2, SUN5, PECAM1, ANKRD20A2P, USP6NL, PPP2R2B, TMTC4, BRWD3, RECQL4, TUBA3E, ANKRA2,
KIF7, PPM1F, DUSP7, GTF3C1, RRAS2, TUBA3C, CEP97, ACTG1, PRMT5, REC8, ALAD, ABTB1, TNFRSF10D, WNT11, BICD1, CHRND, MKI67, RAB11B, TSG101, CASP3, MIB2, ARL6, TP73, PID1, RASGRP1,
CDK3, POPDC3, AURKA, GRIK3, CHRNG, NINL, ALB, ATAD2B, SEPTIN14, KIF9, ERCC4, MYO5A, GRK5, GNB1L, RHEB, JAG1, UBE2C, MOB3B, GRXCR1, MCM4, OIT3, TAF1B, SEPTIN9, AARS2, VRK1,
SSH2, FOXC1, NCOA5, OCEL1, PIF1, RRM2, BTRC, DLGAP1, HTRA3, SKP2, TBC1D3H, POLD1, ARL8A, ACTA1, TLR5, LRIG3, IPO4, NFKB1, NEK9, DNAAF11, ANKRD1, DMC1, FBXO39, COP1, DCP1B,
SLBP, MIS18BP1, CCNE1, MYB, BUB1B-PAK6, CEP55, PCDH8, SHANK1, VCAN, NEBL, GRIN2B, RHOF, EML4, RBL1, EFEMP2, ASPM, KIF3C, KIF16B, AMN1, OGT, LENG1, GRTP1, TUBGCP6, ANAPC4, TDRP,
SLC2A8, PDE4D, MEF2A, PDE9A, MRAS, DIRAS3, SUV39H1, ANKDD1A, ARL15, BIRC6, SETMAR, ZNF79, MCM8, SERPINB7, TBC1D10A, ASB2, CRB2, SDHC, SEPTIN10, EML3, UNC119, RFC4, HACE1, TUBB1, ESCO1,
WNT7A, ZNF302, KLF6, DYRK2, FAT4, PPEF1, SIRT1, DUSP21, HINFP, IQGAP3, CHRNE, RAPGEF4, SYPL2, PAK2, STYXL2, ZNF33A, TMT1A, ZACN, PDGFB, FRZB, WRN, GAPDHS, SMC4, CHRNA1, RASGRF2,
KIF25, SERPINA1, DNTT, CRIPT, LRRC43, VAMP4, ZCCHC12, RHOA, ASB12, IFNG, CKAP2, NAIF1, BTG2, IRGQ, PTPA, DUSP23, TUBG1, TBC1D2, BPTF, PBK, CUL1, ANKRD36, SHANK2, NR4A1, C16orf90,
RABL2B, ZNF521, PSMC6, CAMK2N1, DIRAS1, SEPTIN1, NRAS, SENP2, TUBGCP3, SRF, ANKRD52, TUBA3D, SLC2A10, CEP170, TP53I3, ECT2L, PPM1J, RHOC, TMTC3, BDNF, SMARCA1, CDCA8, KMT2D, VWCE, PPFIA1,
GPT, CACNA1G, TEN1-CDK3, NOTCH2NLA, RIOK2, TLR6, TP63, ACTB, TPST2, PTTG2, ORC5, SENP1, NUMBL, BRCA1, FAM20C, F12, ALAS2, FGD6, CEP192, FCHO1, KIF20A, TUBA1B, RHOT1, ARL4C, RNF212,
HHAT, SIPA1L1, RRM1, ASB9, IFT88, WNT7B, PTGS2, GTSE1, ANKS3, ORC2, RAB14, ATR, TRAF4, TACC3, SUN1, MCPH1, CDC20, TLR1, GADD45B, SHQ1, SUN3, LSM14B, TIMELESS, IQCB1, FANK1,
RAP1B, USH1G, ANKRD53, RHOBTB2, TIPIN, NFKBIE, DENND2B, DRC4, CDK14, TNFSF9, TRPA1, TNPO1, DNAAF4, FOXK2, SNED1, CRB1, ARHGAP11A, MCM9, KIF5B, LRRK2, LRIG2, CDC23, ILK, RACGAP1, PEX6,
ANKRD10, MRPL9, RIT2, ZNF423, NUF2, POLE, RASD1, ZWILCH, PDCD2, POLE2, KMT5B, CHEK1, THSD1, LUC7L3, TSC1, CDKN1A, MAD2L1, GINS2, ANLN, CCN2, TRIM5, MAGI3, GAPVD1, AFG2A, MYO5B,
NSD2, MSH6, TOP2B, CCN1, TBL1X, PSTPIP1, NUDC, ORC6, PPP2R2C, SDHA, ASB6, IL1B, RHOJ, PLK4, CDC42, FOXP4, APC, CHRNA2, USP33, SNW1, RAI14, TBCCD1, SLX1A, CLSPN, GAK,
CDK16, VEGFA, NCAPG, TBC1D8B, AURKB, RFC5, PCGF5, TERF1, NEK8, DDX39B, EGR4, ANKRD39, ANKRD28, PRC1, WDR64, MPHOSPH8, REM1, CCNB2, TYMS, TMTC2, RHOH, CHRNA6, ANKRD20A1, BCR, TK1,
SKP1, TBC1D3K, DNAI4, MAP3K14, SIRT5, TUBB4B, CDK5, BTG3, ASB10, TUBB2B, ARL1, ANKRD30A, FOXK1, BLM, ARL8B, ANKRD46, TBC1D9, ANK1, MCM3, SUSD6, SEPTIN7, ADAM28, NXF2, PTPN5, PBRM1,
HABP2, MYO16, CIT, UBE2R2, TTC16, FAM78A, TLR7, ANKRD50, UBE2N, TPPP2, FBXL14, CHRNA5, RANBP1, SPAG5, ASPN, INS, RAB4A, DUSP28, ANKRD26, SOS1, COL28A1, ANKRD16, KIF3B, KIF1C, WDR37,
EP300, USP6, TUBB4A, CENPF, BUB3, NFKBID, MYH15, TLR3, TPTE, DUSP3, AFDN, MYT1, UBE2S, NUMB, IFIT2, RHOBTB3, RHOT2, TRIP13, STYX, CDK15, NFKBIB, KDM6A, TOP1, NUAK2, GUK1,
H2BC1, RAPGEF2, MORN1, PARM1, FAN1, SNRPE, POC1A, BMP1, FBXL19, DUSP10, WDR59, CIB1, ANKRD36B, PDE10A, FRS2, PDE2A, SGO1, BUB1B, RBPMS2, NFKBIA, CSRP2, PPP2R1B, CAPN2, NCAPD3, NUDT12,
TUBA4A, RHOQ, MYBL1, CHFR, KNTC1, CHRNB2, ACTN2, TRAP1, NOTCH1, UBE2W, GEN1, TUBB8B, BAZ1A, NGF, NSD1, NCAPD2, ZER1, TUBB2A, ANAPC10, MYO9B, BUB1, AEN, SUV39H2, DDIT4, LMNB1,
NUP107, CSTF1, LRRCC1, CASKIN2, LRRIQ3, LUM, BICD2, ATAD1, VASN, SDR9C7, KIF26B, KIT, ACTG2, MYH10, LIN9, RRP8, UBE2I, PPM1E, RDX, TNFRSF12A, HSPA1B, IFIT1, MAP3K2, CCNB3, TBC1D26,
LRR1, RAC3, STYXL1, NCAPH2, KIF13B, RECQL, SUGP1, MCM7, NCAPH, FANCD2, MIDEAS, POLA1, KIF1B, TRMT44, CHRNA3, SMC1B, MAST4, MFSD8, UNG, CCNG2, CCP110, FBXL13, EGFL7, MELK, QRSL1,
ENSA, SKA3, MSH2, KIF21B, BLVRB, KNOP1, EIF2S3, CDC45, CEP295, SEH1L, STIP1, RECQL5, WWC2, CEP295NL, MYH11, ASB7, TBC1D3G, ASB1, BBS4, TUBG2, IL6, PDCD11, BORA, UBE2A, UBE2O,
HSP90AB1, ASB3, PHLDA1, ARL11, ARL9, KIF2C, ERCC3, SLC2A13, ANKS4B, CDC14B, ARF4, ARL14, IMMT, RHOD, CHAF1B, SIPA1L2, TP53BP1, ESPL1, KIF27, NWD1, HTR3B, ARL13B, DYRK1B, TTC31, ASB8,
NIN, BARD1, NUP62CL, EFEMP1, TAF4B, DDX6, TOPORS, IER3, KIF18B, RPAP3, CACUL1, KANK3, NBR1, NEFL, INVS, PDP1, HSPA1A, UBE2L6, GGT2P, NPHP3, RIC3, LRCH2, MAST3, TBC1D29P, RAB39A,
NPTX2, TRIP12, KANK4, ANKRD17, MUS81, DNA2, KANK2, PISD, CKS1B, FCHO2, HOOK2, SPAG1, KIF2B, PCNT, CDKN2B, TP53, CDK5RAP2, INTU, CLASP2, MRPL43, LIN54, SGTA, TTC12, ANAPC1, PICK1,
MYH3, CCND2, TXNIP, IFIT3, WNT10A, TBC1D12, RASL12, MFN1, TTC19, FBXL3, FBXW11, ELAC1, STAG1, DUSP9

Kinase: PLK2 (polo like kinase 2)
